classic citrullinemia
Xenopus tropicalis, Alliance of Genome Resources disease annotations

A citrullinemia that has material basis in homozygous or compound heterozygous mutation in the ASS1 gene, which encodes argininosuccinate synthetase, on chromosome 9q34.

Identifier: DOID:0070340
Synonyms: argininosuccinate synthase deficiency disease; argininosuccinate synthetase deficiencies; Argininosuccinate Synthetase Deficiency; ASS1-RELATED DISORDER; ASS deficiencies; ASS Deficiency
Parent terms: is a citrullinemia
Evidence codes: IEA electronic annotation

Associated genes (1):
- ass1 (argininosuccinate synthase 1): implicated via orthology, IEA based on ASS1 (Hsa)
